Smith-Lemli-Opitz syndrome ORPHA:818
Homo sapiens, Enrichr library Orphanet Augmented 2021

Set type: genes associated with a disease
Resource: http://www.orphadata.org/

Genes (101):
- AARS1 (alanyl-tRNA synthetase 1)
- ACAT2 (acetyl-CoA acetyltransferase 2)
- ACLY (ATP citrate lyase)
- ACOT7 (acyl-CoA thioesterase 7)
- AHCY (adenosylhomocysteinase)
- ALDH18A1 (aldehyde dehydrogenase 18 family member A1)
- AP1S1 (adaptor related protein complex 1 subunit sigma 1)
- B4GALT2 (beta-1,4-galactosyltransferase 2)
- CBX2 (chromobox 2)
- CCDC86 (coiled-coil domain containing 86)
- CCT3 (chaperonin containing TCP1 subunit 3)
- CCT7 (chaperonin containing TCP1 subunit 7)
- CDCA5 (cell division cycle associated 5)
- CDH24 (cadherin 24)
- CHPF (chondroitin polymerizing factor)
- CYP51A1 (cytochrome P450 family 51 subfamily A member 1)
- DAG1 (dystroglycan 1)
- DHCR24 (24-dehydrocholesterol reductase)
- DHCR7 (7-dehydrocholesterol reductase)
- DNAAF5 (dynein axonemal assembly factor 5)
- DOLPP1 (dolichyldiphosphatase 1)
- DYNC2I2 (dynein 2 intermediate chain 2)
- EBP (EBP cholestenol delta-isomerase)
- EIF4G1 (eukaryotic translation initiation factor 4 gamma 1)
- EIF5A (eukaryotic translation initiation factor 5A)
- ENO1 (enolase 1)
- ERG28 (ergosterol biosynthesis 28 homolog)
- FASN (fatty acid synthase)
- FBXW9 (F-box and WD repeat domain containing 9)
- FDFT1 (farnesyl-diphosphate farnesyltransferase 1)
- FDPS (farnesyl diphosphate synthase)
- GANAB (glucosidase II alpha subunit)
- GAPDH (glyceraldehyde-3-phosphate dehydrogenase)
- GCAT (glycine C-acetyltransferase)
- GCSH (glycine cleavage system protein H)
- GIPC1 (GIPC PDZ domain containing family member 1)
- GOT2 (glutamic-oxaloacetic transaminase 2)
- GSS (glutathione synthetase)
- JPT2 (Jupiter microtubule associated homolog 2)
- LRP5 (LDL receptor related protein 5)
- LRRC42 (leucine rich repeat containing 42)
- LRRC59 (leucine rich repeat containing 59)
- LSS (lanosterol synthase)
- MACROD1 (mono-ADP ribosylhydrolase 1)
- MDH2 (malate dehydrogenase 2)
- MRPL12 (mitochondrial ribosomal protein L12)
- MRPL37 (mitochondrial ribosomal protein L37)
- MRPS2 (mitochondrial ribosomal protein S2)
- MSMO1 (methylsterol monooxygenase 1)
- MVD (mevalonate diphosphate decarboxylase)
- MVK (mevalonate kinase)
- NIPSNAP1 (nipsnap homolog 1)
- NME1 (NME/NM23 nucleoside diphosphate kinase 1)
- NME2 (NME/NM23 nucleoside diphosphate kinase 2)
- NR2F6 (nuclear receptor subfamily 2 group F member 6)
- NSDHL (NAD(P) dependent 3-beta-hydroxysteroid dehydrogenase NSDHL)
- NT5DC2 (5'-nucleotidase domain containing 2)
- NUDT8 (nudix hydrolase 8)
- PACSIN3 (protein kinase C and casein kinase substrate in neurons 3)
- PCYT2 (phosphate cytidylyltransferase 2, ethanolamine)
- PHB1 (prohibitin 1)
- PHGDH (phosphoglycerate dehydrogenase)
- POC1A (POC1 centriolar protein A)
- POLD2 (DNA polymerase delta 2, accessory subunit)
- POLDIP2 (DNA polymerase delta interacting protein 2)
- PPP1R14B (protein phosphatase 1 regulatory inhibitor subunit 14B)
- PRMT1 (protein arginine methyltransferase 1)
- PRMT5 (protein arginine methyltransferase 5)
- PSMB5 (proteasome 20S subunit beta 5)
- PSMD2 (proteasome 26S subunit ubiquitin receptor, non-ATPase 2)
- PSMD3 (proteasome 26S subunit, non-ATPase 3)
- PYCR1 (pyrroline-5-carboxylate reductase 1)
- RAC3 (Rac family small GTPase 3)
- RECQL4 (RecQ like helicase 4)
- RUVBL2 (RuvB like AAA ATPase 2)
- SAE1 (SUMO1 activating enzyme subunit 1)
- SCD (stearoyl-CoA desaturase)
- SHMT2 (serine hydroxymethyltransferase 2)
- SIX5 (SIX homeobox 5)
- SLC25A1 (solute carrier family 25 member 1)
- SLC25A10 (solute carrier family 25 member 10)
- SLC33A2 (solute carrier family 33 member 2)
- SQLE (squalene epoxidase)
- SREBF2 (sterol regulatory element binding transcription factor 2)
- STIP1 (stress induced phosphoprotein 1)
- TEAD4 (TEA domain transcription factor 4)
- TEDC2 (tubulin epsilon and delta complex 2)
- TLCD3A (TLC domain containing 3A)
- TMEM177 (transmembrane protein 177)
- TMEM9 (transmembrane protein 9)
- TMEM97 (transmembrane protein 97)
- TOMM40 (translocase of outer mitochondrial membrane 40)
- TRAP1 (TNF receptor associated protein 1)
- TTLL12 (tubulin tyrosine ligase like 12)
- TUBB (tubulin beta class I)
- TUBB4B (tubulin beta 4B class IVb)
- TUBG1 (tubulin gamma 1)
- TUFM (Tu translation elongation factor, mitochondrial)
- UNG (uracil DNA glycosylase)
- USP5 (ubiquitin specific peptidase 5)
- VARS1 (valyl-tRNA synthetase 1)
